BAMBI (Homo sapiens): relations recorded in curated interaction databases

BAMBI interacts with ACVR1 (BioGRID) [PMID 19758997]; ACVR1B (BioGRID) [PMID 19758997]; ACVRL1 (BioGRID) [PMID 19758997]; BMPR1A (BioGRID) [PMID 19758997]; BMPR1B (BioGRID) [PMID 19758997]; DVL2 (IntAct) [PMID 18838381]; FZD5 (IntAct) [PMID 18838381]; HNF4A (BIND) [PMID 14988562]; LRP6 (IntAct) [PMID 18838381]; NKG7 (IntAct/BioGRID) [PMID 32296183]; SELENOF (IntAct/BioGRID) [PMID 21900206]; SMAD6 (BioGRID) [PMID 19758997]; SMAD7 (BioGRID) [PMID 19758997]; SOX30 (IntAct/BioGRID/HPRD) [PMID 16189514]; TGFBR1 (BioGRID) [PMID 19758997]; TOP3B (BioGRID) [PMID 35748872].